Transcription factor: MNX1 (motor neuron and pancreas homeobox 1)
Organism: Homo sapiens
Source: ChEA3, GTEx co-expression library
Content: the 300 genes whose expression follows the factor's most closely across GTEx samples

Co-expressed genes (300):
MNX1-AS2, PDX1, SCTR, KLK1, CEL, CFTR, KIRREL2, CPB1, CELA3A, RBPJL, SPINK1, MNX1-AS1, PNLIPRP1, CTRB1, CPA1, PRSS1, CTRL, NR5A2, SYCN, PLA2G1B, INS, CPA2, SLC39A5, CLPS, ERICH5,
SERPINI2, CELA3B, CTRB2, PRSS3, CTRC, LINC01829, CELP, SEL1L, IL22RA1, BHLHA15, CELA2B, CELA2A, TECPR1, GP2, SLC43A1, ANXA4, PDIA2, RHOXF1P1, AQP12B, ERO1B, TMED11P, NEURL3, RNF186, EPB41L4B, ERP27,
XPNPEP1, LINC00339, FBXW12, SLC38A5, PTF1A, FAM3B, PNLIP, SLC30A8, TPST2, AMY2B, CUZD1, GCG, KCNK16, PRSS16, SLC30A2, FKBP11, PRDX4, ARSL, SLC4A4, PLPP5, LHFPL5, AQP8, TMEM97, GUCA1C, LINC02532,
AQP12A, TRPV6, SRPRB, REG1A, SMPDL3B, PDCD4, TIMCC, PKHD1, AMY2A, TMED6, LMF2, TC2N, MAP3K21, KSR1, SRPRA, FAM174B, OR6M1, ARPIN, TPRN, SND1, CLPSL2, SERP1, COMTD1, SLC33A1, LINC01238,
CLDN10, GPR150, HOMER2, SEC61B, ZNF33B, EIF2AK3, GPR119, PPP2R2D, SSR4, LINC01237, PSMD6, ZNF98, LGR4, G6PC2, GMNN, ALG5, PYCR1, VAV2, GATM, GLP1R, UBA5, CATSPERB, ENKD1, CDRT15P3, SPSB4,
BCAT1, GNMT, NPHS1, CFTR-AS1, RRBP1, BNIP3, ANKRD62, DCDC2, OR6T1, UBE2R2-AS1, FOXA3, RPH3AL, DAP, LINC01942, CRACR2B, NAA16, BICDL2, TBC1D30, GPHA2, IFT20, SH3YL1, OR10G4, ONECUT1, LGALS2, LINC00543,
PGGHG, TM7SF3, AKR7A3, P4HB, EEF1AKMT3, SLC16A12, PSEN2, GRPR, BACE1, SYVN1, EIF4EBP1, TDH, SLC3A1, FIRRE, PACSIN2, FANCF, ALG2, FSCN2, ELAPOR1, OR4D5, ZNF710, RASEF, HSD17B8, SPAG4, LINC02347,
SSR2, GRB10, SLC35G1, UCN3, TMEM51-AS1, TEX11, N4BP2, TMEM51, SPCS3, FAM87A, PGCKA1, SHISAL2B, SIDT2, SUCO, GCAT, PRR15L, SLC38A10, KIF12, ARHGEF38, TAS2R41, LEFTY1, POLR1D, REG3G, MGAT4A, SLC44A3,
XBP1, PLPP6, TMEM52, SLC25A45, ODR4, HERPUD1, ICA1, TMEM258, RFC1, FBXL8, SHC2, REG1B, GVQW3, LINC01625, OR8D4, CHST4, TRHDE, COPZ1, BET1L, SNHG8, NLE1, VPS51, CFC1, KCTD14, WDR91,
KRTCAP3, LINC00671, HM13, AZIN1, INSR, SEC61A1, PLEKHH3, RPL36AL, ALDH18A1, IAPP, FOXA2, MKNK1, LINC01143, FAM24B, TMED9, FNDC3A, PLXNA2, TMEM125, AMY1B, TMED2, JTB, SEC63, KRT18, NUCB2, PGM3,
CCDC198, ILDR1, EEF1B2, PIKFYVE, PGAP6, LARP1B, SEC23B, ZNF706, TMC4, TRPM5, SERPINA4, C2CD4B, HTT, PABPC4, SEC11C, GSTA2, ERN1, MOGS, ZSCAN2, ZFPM1, MPV17L, EGF, TAF1D, NOB1, PAFAH2,
TTC17, FAAH2, DNAJB9, LSR, PLEKHS1, ARSD, NOMO1, GIPC2, SRP54, NRG4, LLGL2, MARVELD3, FOXP4-AS1, CIB1, ANAPC5, EDEM3, MIR200CHG, EDF1, DHRS12, DDOST, FUT1, TMEM39A, PDCD2, ARFGAP3, TIFA
